Gene list: Abnormal Testis Physiology MP:0004884
Species: Mus musculus
Database: Enrichr library MGI Mammalian Phenotype Level 4 2024
Set type: genes associated with a phenotype
Resource: http://www.informatics.jax.org/

Genes (18):
Acsbg1, Bmi1, Cry1, Csf1, Fads2, Ggnbp2, Ldhc, Lgals3, Lgr4, Ndufa13, Nr0b2, Pfn4, Pias2, Pithd1, Slc14a1, Tnf, Ttll9, Xpo4
